Organism: Gallus gallus
Source: Gene Ontology annotations
Aspect: biological process
Evidence codes: IBA biological aspect of ancestor; IEA electronic annotation

Genes annotated directly (3):
- ABCB11 (ATP binding cassette subfamily B member 11): involved in, IEA
- ATP8B1 (ATPase phospholipid transporting 8B1): involved in, IEA
- SLC51A (solute carrier family 51 subunit alpha): involved in, IBA; IEA

Genes annotated directly: involved in, IBA (7):
- SLC10A4 (solute carrier family 10 member 4)
- SLC10A2 (solute carrier family 10 member 2)
- SLCO1B1 (solute carrier organic anion transporter family member 1B1)
- SLCO1B3 (solute carrier organic anion transporter family member 1B3)
- SLCO1A2 (solute carrier organic anion transporter family member 1A2)
- SLCO1C1 (solute carrier organic anion transporter family member 1C1)
- SLC10A1 (solute carrier family 10 member 1)

GO term: bile acid and bile salt transport
The directed movement of bile acid and bile salts into, out of or within a cell, or between cells, by means of some agent such as a transporter or pore.
Identifier: GO:0015721
Parent terms: is a lipid transport; is a monocarboxylic acid transport; is a organic hydroxy compound transport
Child terms with annotated genes: canalicular bile acid transport (1)
